Gene set: itgb7
Organism: Homo sapiens
Source: Harmonizome dataset GeneRIF Biological Term Annotations
Set type: biological term
Association: gene-biological term associations from literature-supported statements describing functions of genes
Measurement: association by literature curation
integrin, beta 7. This gene encodes a protein that is a member of the integrin superfamily. Members of this family are adhesion receptors that function in signaling from the extracellular matrix to the cell. Integrins are heterodimeric integral membrane proteins composed of an alpha chain and a beta chain. The encoded protein forms dimers with an alpha4 chain or an alphaE chain and plays a role in leukocyte adhesion. Dimerization with alpha4 forms a homing receptor for migration of lymphocytes to the intestinal mucosa and Peyer's patches. Dimerization with alphaE permits binding to the ligand epithelial cadherin, a calcium-dependent adhesion molecule. Alternate splicing results in multiple transcript variants. Additional alternatively spliced transcript variants of this gene have been described, but their full-length nature is not known. [provided by RefSeq, Sep 2013] (NCBI Entrez Gene Database, 3695)

Genes (4):
ITGB7 ITGB1 ITGAM ITGB2
